Organism: Homo sapiens
Source: Harmonizome dataset GeneSigDB Published Gene Signatures
Set type: PubMedID
Association: gene-PubMedID associations by PubMedID of publication reporting gene signature
Measurement: association by data aggregation

Genes (41):
HDAC1, VIM, RUNX3, DAPK1, CADM1, CDH1, PTPN6, HS3ST2, CDKN2A, WNT4, RARB, SOCS1, TIMP3, TCF21, COL1A1, GSTP1, MGMT, RPRM, APAF1, TMEFF2, IL6, APC, TNFRSF10D, CDH13, RASSF1,
SYK, ITM2B, CYGB, IGFBP3, DNMT1, SOCS3, SNAI1, HS3ST3B1, ANGPTL4, PYCARD, CDKN2B, RRAD, HIF1A, MLNR, TNFRSF10C, UCP2

Gene set: 18794132-Table1
Study: PMID:18794132
Link: http://genesigdb.org/genesigdb/signaturedetail.jsp?signatureId=18794132-Table1
